Organism: Homo sapiens
Source: Gene Ontology annotations
Aspect: biological process
Evidence codes: IDA direct assay; IMP mutant phenotype

Genes annotated directly (5):
- ATM (ATM serine/threonine kinase): involved in, IMP (has input TERF1) PMID:17694070
- NBN (nibrin): involved in, IMP (has input TERF1) PMID:17694070
- RAD50 (RAD50 double strand break repair protein): involved in, IDA (has input TERF1) PMID:17694070
- SMG6 (SMG6 nonsense mediated mRNA decay factor): involved in, IDA PMID:12676087
- TERF2 (telomeric repeat binding factor 2): involved in, IMP PMID:24270157

Further genes annotated to more specific terms (3):
ERCC1, ERCC4, XRCC1

GO term: negative regulation of telomere capping
Any process that stops, prevents or reduces the frequency, rate or extent of telomere capping.
Identifier: GO:1904354
Synonyms: down regulation of telomere capping; down regulation of telomere end protection; down-regulation of telomere capping; down-regulation of telomere end protection; downregulation of telomere capping; downregulation of telomere end protection
Parent terms: is a negative regulation of telomere maintenance; is a regulation of telomere capping
Regulates: negatively regulates telomere capping
Child terms with annotated genes: negative regulation of protection from non-homologous end joining at telomere (3)
